Gene set: MP_ABNORMAL_RESPIRATORY_QUOTIENT
Species: Mus musculus
Database: MSigDB 2026.2.Mm, Mammalian Phenotype Ontology
Description: anomaly in the ratio of the volume of carbon dioxide released to oxygen consumed by a body tissue or an organism compared to controls
Exact source: MP:0004129

Members (178):
Kdm3a, Lclat1, Ang6, Aspa, Slc6a4, Alkal2, Npy6r, Immt, Agrp, Il1r1, Kctd1, Spop, Acot11, Dhtkd1, Spp1, Brd2, Akt1, Gnao1, Bsx, Med28, Ces1d, Ltbp3, Agpat2, Cav1, Cox7a2,
Adprm, Cyp4x1, Selenov, Ube3a, Trim37, Sik2, Fezf2, Mpzl3, C1qtnf2, Gatm, Foxo6, Helz2, Nfic, Pdyn, Hadha, Ube3c, Nmral1, Hadh, Prmt3, Slc2a6, Sirt1, Aida, Cdkl5, Sik3, Zbed6,
Fto, Pask, Cidec, Fmo5, Cnot6l, Lpin1, Aprt, Agtr2, Acot13, Lypd3, Ins2, Adrb2, Epc2, Phgdh, Cep19, Hoxa2, Cx3cl1, Nadk2, Prg2, Ppargc1a, Phf19, Mark4, Bbip1, Prdm14, Acsm3,
Mapk8ip1, Tbc1d1, Tanc2, Pnpla7, Acacb, Wsb2, Trip6, Angptl2, Dnmt3a, Prkd2, Ccdc122, Mmp20, Adam29, Bbs5, Cldn12, Tlr4, Fgf14, Tmem68, Ncoa3, Mapk8, Nfkb1, Pde10a, Pnn, Kbtbd3, Strbp,
Kcnj3, Fcor, Nr2c2, Arhgef11, Prss48, Cox7a2l, Foxo1, Npffr2, Zscan21, Cbl, Epm2a, Lepr, Gpr12, G0s2, Plin5, S100a6, Creb3, Ces1g, Ghsr, Fgl1, Dppa1, Cystm1, Mamld1, Dnal1, Bach2,
Dcaf11, Klhl29, Ap4e1, Bmal1, Sox14, Neurod2, Mlxip, Or12d17, Mc3r, Fam167a, Marchf6, Mchr1, Dhx9, Ffar4, Rapgef3, Pnpla2, Fyb1, Caskin1, Lcorl, Ppa1, Fabp3, Flnc, Lncenc1, Sez6l, Arv1,
Ppp5c, Ccny, Bscl2, Slurp1, Gpr45, Cyb561, Tent5a, Clic5, Bcdin3d, Pcx, Gad2, Ceacam2, Fus, Fnip1, Ndufa1, Ucp1, Cpe, Prkar2b, Itgb6, Dusp1, Fgfr1, Ghrl, Akr1b7, Ctf1, Optn,
Adck2, Apmap, Mfsd2a
